# Dividing cell, Neocortex

Organism: Homo sapiens
Source: CellMarker 2.0
Tissue: Neocortex
Condition: normal

Marker genes (1):
- MKI67 (marker of proliferation Ki-67): experiment (PMID 34616070)

Papers: An atlas of cortical arealization identifies dynamic molecular signatures. Nature 2021 (PMID 34616070)
